Organism: Mus musculus
Source: miEAA, miRPathDB GO Biological process mature

microRNAs (2):
mmu-miR-133a-3p mmu-miR-133b-3p

microRNA set: nodal signaling pathway
